Set: 3-methylglutaconic aciduria type 8 ORPHA:505208
Species: Homo sapiens
Database: Enrichr library Orphanet Augmented 2021
Set type: genes associated with a disease
Resource: http://www.orphadata.org/

Genes (101):
ABT1, ACD, AIP, APRT, AUP1, B4GALT3, BRMS1, C19orf53, CCDC167, CDPF1, CHCHD1, CIAO2B, CLPP, COMMD5, DCTPP1, DDX28, DDX39A, DDX41, DDX49, DGUOK, EMC9, EXOSC4, EXOSC5, FAM174C, GET3,
HSD17B10, HTRA2, IDH3B, ITPA, JAGN1, JTB, KTI12, LAGE3, LAMTOR2, LSM10, LSM2, LSM7, MAD2L1BP, MCRS1, METTL23, MIIP, MRPL2, MRPL28, MRPL53, MRPL54, MRPL55, MTFP1, NAA10, NDUFB11, NOP10,
NR2C2AP, NT5C, NTMT1, NXT1, OXLD1, PAXX, PDRG1, PIH1D1, POLR1H, POLR2G, POLR2J, POP7, PPP1CA, PPP1R35, PPP4C, PQBP1, PRELID1, PSMA7, PSMB3, PSMB4, PSMD13, RAB5IF, RANGRF, RFXANK, RNASEH2C,
RNF113A, RNF181, RPP25L, RRP9, SCAMP3, SF3B5, SNRPB, SNRPD2, SNX17, SSNA1, STK16, STX10, SURF1, TIMM10, TRMT112, TRPT1, UBA52, UBL7, UQCC4, UROD, UXT, WDR83OS, ZNF408, ZNF511, ZNF581,
ZNRD2
